Organism: Homo sapiens
Source: TransmiR v3, literature

Repressed microRNAs (2):
- hsa-mir-141: PMID 24143167
- hsa-mir-200c: PMID 24143167

Transcription factor: MUC1 (mucin 1, cell surface associated)
